Organism: Mus musculus
Source: Enrichr library Allen Brain Atlas
Set type: genes expressed above or below the brain average in a brain structure
Resource: http://www.brain-map.org/

Up-regulated or higher (301):
Meaf6 CCL21 Ypel3 Timm8b Lrp3 Aire Rassf2 Satb1 Zbed3 Trpt1 Slc25a44 Fat1 Slc30a4 ZNF777 Grip2 Cep55 Scn11a Mrps18b Timm22 Gas2l3 C21ORF59 Vps72 Paics ADSS Hddc3
Ndfip2 Ndufc2 Hoxc11 Gemin7 Samd4b Zfp697 Rrp15 Mocs2 Ugt2a2 Jdp2 Runx1 Tbrg1 Tlx2 Gcc1 Zbtb24 Acap1 Zmynd15 Entpd5 Bpifb2 Tspan17 Dolpp1 Fbxo32 Dnttip2 Naa16 Nanos2
Drp2 Zfp366 Mmgt1 Mgat2 Pcif1 Zfp281 Aco1 Apcs Apbb1 Ssr4 Trpc4ap Zfp410 Dpep3 Ccdc81 Slc30a7 Plcxd2 Elk3 Ercc4 Chfr Tmem9 Lasp1 Sytl2 Pigk Ccng1 Mical1
Ptn Cchcr1 Cpa5 Chit1 Lypd3 Aga Stub1 Casp7 Cacna1b Lamb3 Kptn Lcorl Aldh3a1 Mms19 Zc3h14 Hnrnpf Mrpl37 Commd4 Msh4 Dnase2b Polr3h Ppp1r3f C10ORF62 Slc10a7 Thbs4
Sfrp4 Mertk Kctd11 Fras1 P2rx1 Rorb C3ORF14 Hcrt OR7C1 Zfp637 Lrriq1 Tbck C19ORF60 Zw10 Mmadhc Map3k10 Tbcd Spire1 Rest Lag3 Spats2l Dab2ip Pick1 Ralb Mob1a
LOC100129361 Fgl1 Cuzd1 Mindy4 Gsc2 Ccl5 Nexn Vezf1 Arl5c Mrm3 Angel2 Cant1 Med10 Cav2 Mrps28 Dut Mex3a Lgals12 Hsd11b1 Cacnb4 Synpo2l Mixl1 Pitx3 Apba2 KIAA1715
Chrnd Disc1 Adgra3 Ooep Mustn1 Cwc22 Hoxc6 Prkag1 Syt12 Gpcpd1 Eefsec Insig2 Zfp830 Alg6 Wdr33 Taf6 Mettl13 Lins1 C6ORF203 Pkdrej Scyl1 Akirin1 Gata2 Lig1 Myl4
Ddx27 Rad18 Vmp1 Tyrobp Pdgfa Chsy3 Mef2b Utp25 Sdr42e1 Zdhhc2 Eed Psen2 Zmat5 C6ORF141 Or52d1 Fgd2 Pakap Ager Snrpb2 Gimap8 Trappc2l Rnf151 Adh5 Lpar3 Yju2
Rabif Fancg Tslp C17ORF49 Glis1 Znhit2 Pglyrp3 Plaur Dnajc17 Afap1l1 Pak5 Vps8 Rnf6 C11ORF97 Efhd2 Ocrl Adamts9 Mrgprg Srr Chst4 Pycr2 Banf1 E2f7 Aph1b Ppp6c
Ythdc1 Serpinb13 Brsk1 Rhobtb2 Mical3 Lrrc57 Pdlim7 Foxo3 Mpdu1 Actn4 Thap11 Sdk1 Slitrk5 Enpp6 Zc3h6 Alkbh8 Lgals4 Pik3r5 Rhbdf1 Flii Polr2k Pds5b Gsdma Leng9 Ubl5
Rufy4 KIAA0101 Myof Selplg Or11h6 Usp10 Rab9 Slpi PIH1D3 Macrod2 Tmod4 Ttc7 Cyp1a2 Eloc Casp3 Larp1 Arnt Ascc1 C12ORF71 Fer1l5 Ppp1r9b Nudt14 Efna5 Brd7 Pir
Tmpo Lpcat3 Slc37a1 Snrnp27 Esrp1 Hs6st3 Tmub2 Anapc13 Grpr Bnip3 Ppm1l Rom1 Ptgs1 Clspn Ppt1 Fundc2 Inppl1 Sp4 MORC2 Nudt1 Kat14 Cyb561d1 Eif2b4 Foxd2 Atf1
Cux2

Down-regulated or lower (300):
Actn2 Adad2 Adamts14 Adgre5 Ahcyl2 Aicda Aldh9a1 Amigo2 Amy2b Angptl4 APOBEC3B Aqp4 Aqp7 Arl14 Arl6 Arr3 Arrdc1 Asb9 Asf1a Aspm Atic Baiap3 Bcs1l Bet1 Bicc1
Brf2 C15ORF26 C19ORF38 C1galt1 C20ORF141 C2ORF61 C6ORF120 C8ORF74 Cacna1c Cacybp Calhm4 Capn9 Caprin2 Ccdc137 Cd200r1 Cd247 Cd320 Cd74 Cdc42ep5 Cdhr2 Cdk20 Cdkl4 Cela1 Cenpn Chad
Chpt1 Ckap2l Cldn12 Clptm1l Cmtm8 Col9a1 Creb3l1 Scp2 Ctrc Ctrl Cyb561d2 Cyb5d1 D2hgdh Dera Dhrs7c Dlk1 Dok7 Dpagt1 Dph2 Dpyd Dpysl3 Eaf2 Ears2 Eddm3b Efemp2
Elovl3 Emp3 Epyc Eras Ermap Exosc3 Eya2 Fam184a Fam89b Fbp2 Fbxo36 Fcgr2b Fchsd1 Fchsd2 Fkbp11 Fpgs Fscn3 Fuz Fzd8 G3bp1 Gabrp Gch1 Get1 Glra3 Gp1ba
Gpn3 Gpx7 Grm6 Gsta3 Guf1 Gzmk Hdc Hemk1 Higd1a Htr2c Hvcn1 Hydin Igsf6 Il13ra1 Il17rc Il1r2 Il31ra Il4 Iqcf1 Itgb3bp Izumo3 Jarid2 Junb Kcnd3 Kcne3
Kcnh8 Kcnj16 Kif18b Kif2c Kirrel2 Klhl34 Krcc1 Las1l Lca5l Lct Leo1 Lhfpl3 Lilrb4a LOC101928991 LOC102723899 LOC102723903 LOC730159 Lrig1 Lrrc3c Lysmd3 Mageb1 Mapkap1 Masp2 Mc3r Mep1b
Mfng Mfsd2a Mfsd6l Mgmt Mill2 Mki67 Mkrn1 Mkrn2 Mmp13 Mmp7 Mmp8 Mogat1 Morn2 Mrap2 Mrpl32 Mtm1 Mtr Mtss1 Naa30 NAT6 Ncoa4 Ndst4 Nkiras2 Nlrp3 Noxo1
Nr2e3 Nt5c3 Nudcd2 Oca2 Ocstamp Odad4 Or52b2 Or52h1 Orai1 Orc5 Ostc Pah Pappa Pcbd2 Pcsk4 Phospho2 Pign Pigt Pjvk Pla2g12a Pla2r1 Plcd1 Plek2 Plpp4 Ppp2r2b
Ppp4c Prkag3 Prrx2 Ptchd3 Pwwp3a Rab8a Rarres2 Rasip1 Rbpms Riok1 Rnase4 Rnf128 Rpl3l RSPH3 Sass6 Scamp4 Serpinb7 Serpinf1 Wbp4 Sfr1 Shd Slain2 Slamf9 Slc11a2 Slc13a3
Slc1a7 Slc22a12 Slc25a24 Slc38a4 Slc39a12 Slc39a2 Slc44a4 Slc5a3 Slc5a8 Slc5a9 Slc7a13 Smpd2 Smtn Sntb1 Spink8 Stat3 Styxl2 Sult2b1 Surf6 Syap1 Syce2 TAS2R41 Tbc1d8b Tbx22 Tdrd1
Tespa1 Tex101 Thumpd1 Tjp3 Tlr7 Tmc4 Tmem106c Tmem184b Tmem239 Tmem47 Tmem80 Tmprss6 Tmub1 Tmx1 Tmx3 Tnip3 Trim31 Trim56 Trip4 Tspan10 TSSK1B Ttk Ttpa Tube1 Tyr
Uba1 Ufc1 Umodl1 Ung Utf1 Vav1 Vps50 Vwa3a Vwa5a Vwce Wbp2nl Wdr31 Wnt2b Wnt7b Yipf7 Zbp1 Zbtb49 Zcchc12 Zcrb1 Zfhx4 Zic5 ZNF566 ZNF627 ZNF778 Zswim5

Gene list: Primary somatosensory area, nose
